Nephrotic syndrome
Homo sapiens, Enrichr library Jensen DISEASES

Set type: genes associated with a disease
Resource: http://diseases.jensenlab.org/

Genes (21):
WDR73, PLCE1, KIRREL1, CMIP, COQ2, SPG7, PLA2G1B, STOM, SMPDL3B, CRB2, MYO1E, THSD7A, INF2, LAMB2, COQ8B, PLA2R1, TNS2, F9, PDSS2, GNS, COQ6
